# Machado-Joseph disease

Organism: Homo sapiens
Source: Rat Genome Database disease ontology annotations
Evidence codes: EXP inferred from experiment; IAGP association of genotype and phenotype; IDA direct assay; IEP expression pattern; IMP mutant phenotype; ISO sequence orthology; ISS sequence or structural similarity

An autosomal dominant cerebellar ataxia that is characterized by slow degeneration of the hindbrain and has material basis in expansion of CAG triplet repeats (glutamine) in the ATXN3 gene.

Genes annotated directly (5):
- ATXN3 (ataxin 3): EXP from CTD PMID:31378764; IAGP from OMIM; IAGP from ClinVar PMID:25741868; 5 more | susceptibility, IAGP PMID:7874163 | treatment, IMP PMID:20308049
- BECN1 (beclin 1): IEP PMID:21478185; IMP PMID:21478185; ISO PMID:21478185
- S100B (S100 calcium binding protein B): IEP PMID:21743141
- SLC18A2 (solute carrier family 18 member A2): ISO PMID:18385100
- TH (tyrosine hydroxylase): ISO PMID:18385100

Identifier: DOID:1440
Synonyms: autosomal dominant striatonigral degeneration; Azorean ataxia; Azorean disease; Azorean Neurologic Disease; Joseph Azorean Disease; Joseph Disease
Parent terms: is a autosomal dominant cerebellar ataxia
